Organism: Homo sapiens
Source: Harmonizome dataset GO Biological Process Annotations 2015
Set type: biological process

Genes (50):
VPS9D1, ATP5F1A, MT-ATP8, STOML2, DMAC2L, ATP5MC3, CAD, ATP5F1E, MT-ATP6, PRKAG2, UCK1, ALDOA, RP2, NME9, NIPSNAP2, ATP5MGL, ATP5PO, LDHC, UCK2, ATP5F1C, ATP6V0A1, NME7, AK9, ATP5F1D, ATP5F1B,
CTPS2, ATP5ME, ATP5PB, ATP5PF, NME5, ATP5MG, TCIRG1, ATP6V0A4, NME3, NME8, CTPS1, ATP5PD, ATP5MC1, CHCHD10, ATP5MC2, NME4, PKLR, ATP5MF, ATP6V0A2, SLC25A13, SURF1, NME6, TGFB1, NME1, UCKL1

Set: ribonucleoside triphosphate biosynthetic process
The chemical reactions and pathways resulting in the formation of a ribonucleoside triphosphate, a compound consisting of a nucleobase linked to a ribose sugar esterified with triphosphate on the sugar. (Gene Ontology, GO_0009201)
Link: http://amigo.geneontology.org/amigo/term/GO:0009201
